# cd36

Organism: Homo sapiens
Source: Harmonizome dataset GeneRIF Biological Term Annotations
Set type: biological term
Association: gene-biological term associations from literature-supported statements describing functions of genes
Measurement: association by literature curation

CD36 molecule (thrombospondin receptor). The protein encoded by this gene is the fourth major glycoprotein of the platelet surface and serves as a receptor for thrombospondin in platelets and various cell lines. Since thrombospondins are widely distributed proteins involved in a variety of adhesive processes, this protein may have important functions as a cell adhesion molecule. It binds to collagen, thrombospondin, anionic phospholipids and oxidized LDL. It directly mediates cytoadherence of Plasmodium falciparum parasitized erythrocytes and it binds long chain fatty acids and may function in the transport and/or as a regulator of fatty acid transport. Mutations in this gene cause platelet glycoprotein deficiency. Multiple alternatively spliced transcript variants have been found for this gene. [provided by RefSeq, Feb 2014] (NCBI Entrez Gene Database, 948)

Genes (78):
- ABCA1 (ATP binding cassette subfamily A member 1)
- ADAMTS13 (ADAM metallopeptidase with thrombospondin type 1 motif 13)
- ADIPOQ (adiponectin, C1Q and collagen domain containing)
- AKT1 (AKT serine/threonine kinase 1)
- APP (amyloid beta precursor protein)
- BCAR1 (BCAR1 scaffold protein, Cas family member)
- BCO1 (beta-carotene oxygenase 1)
- C3 (complement C3)
- CAV1 (caveolin 1)
- CAV3 (caveolin 3)
- CCK (cholecystokinin)
- CCL2 (C-C motif chemokine ligand 2)
- CCR2 (C-C motif chemokine receptor 2)
- CD14 (CD14 molecule)
- CD200 (CD200 molecule)
- CD36 (CD36 molecule (CD36 blood group))
- CD40LG (CD40 ligand)
- CD47 (CD47 molecule)
- CD68 (CD68 molecule)
- CX3CR1 (C-X3-C motif chemokine receptor 1)
- CXCL16 (C-X-C motif chemokine ligand 16)
- CXCL8 (C-X-C motif chemokine ligand 8)
- DPP4 (dipeptidyl peptidase 4)
- F3 (coagulation factor III, tissue factor)
- FABP4 (fatty acid binding protein 4)
- FCGR2A (Fc gamma receptor IIa)
- FFAR4 (free fatty acid receptor 4)
- HBA1 (hemoglobin subunit alpha 1)
- HIF1A (hypoxia inducible factor 1 subunit alpha)
- HSPA4 (heat shock protein family A (Hsp70) member 4)
- ICAM1 (intercellular adhesion molecule 1)
- IL10 (interleukin 10)
- INSIG1 (insulin induced gene 1)
- INSIG2 (insulin induced gene 2)
- ITGAL (integrin subunit alpha L)
- ITGAM (integrin subunit alpha M)
- ITGB2 (integrin subunit beta 2)
- JAK2 (Janus kinase 2)
- LY75 (lymphocyte antigen 75)
- MIR27A (microRNA 27a)
- MIR27B (microRNA 27b)
- MSR1 (macrophage scavenger receptor 1)
- NFE2L2 (NFE2 like bZIP transcription factor 2)
- NLRP3 (NLR family pyrin domain containing 3)
- NOS3 (nitric oxide synthase 3)
- NR1I2 (nuclear receptor subfamily 1 group I member 2)
- OLR1 (oxidized low density lipoprotein receptor 1)
- PIK3R1 (phosphoinositide-3-kinase regulatory subunit 1)
- PLIN2 (perilipin 2)
- PPARA (peroxisome proliferator activated receptor alpha)
- PPARG (peroxisome proliferator activated receptor gamma)
- PRKCA (protein kinase C alpha)
- PRKCD (protein kinase C delta)
- PRNP (prion protein (Kanno blood group))
- PTAFR (platelet activating factor receptor)
- PTPRC (protein tyrosine phosphatase receptor type C)
- RETN (resistin)
- RUNX3 (RUNX family transcription factor 3)
- S100A9 (S100 calcium binding protein A9)
- SCAF1 (SR-related CTD associated factor 1)
- SCARB1 (scavenger receptor class B member 1)
- SCD (stearoyl-CoA desaturase)
- SCT (secretin)
- SELP (selectin P)
- SERPINE1 (serpin family E member 1)
- SLC27A1 (solute carrier family 27 member 1)
- SLC2A4 (solute carrier family 2 member 4)
- SLC4A1 (solute carrier family 4 member 1 (Diego blood group))
- SMAD2 (SMAD family member 2)
- SRA1 (steroid receptor RNA activator 1)
- SYK (spleen associated tyrosine kinase)
- THBS1 (thrombospondin 1)
- TLR1 (toll like receptor 1)
- TLR2 (toll like receptor 2)
- TLR4 (toll like receptor 4)
- TLR6 (toll like receptor 6)
- TNC (tenascin C)
- VCAM1 (vascular cell adhesion molecule 1)
